MUTYH-Associate Polyposis
Homo sapiens, DisGeNET, all sources

UMLS: C3272841
Class: Neoplastic Process

Score 0.1 to 0.3 (2):
- MUTYH (mutY DNA glycosylase)
- APC (APC regulator of Wnt signaling pathway)

Score below 0.1, mostly text-mined (71):
- SGSM3 (small G protein signaling modulator 3)
- FAP (fibroblast activation protein alpha)
- KRAS (KRas proto-oncogene, GTPase)
- IFNG (interferon gamma)
- NTHL1 (nth like DNA glycosylase 1)
- TNF (tumor necrosis factor)
- MSH6 (mutS homolog 6)
- IL10 (interleukin 10)
- AFAP1 (actin filament associated protein 1)
- BRAF (B-Raf proto-oncogene, serine/threonine kinase)
- TSPO (translocator protein)
- CHRM3 (cholinergic receptor muscarinic 3)
- CTNNB1 (catenin beta 1)
- FN1 (fibronectin 1)
- HRAS (HRas proto-oncogene, GTPase)
- ANGPT2 (angiopoietin 2)
- BGLAP (bone gamma-carboxyglutamate protein)
- VPS51 (VPS51 subunit of GARP complex)
- CAMP (cathelicidin antimicrobial peptide)
- CSF2 (colony stimulating factor 2)
- DAG1 (dystroglycan 1)
- HLA-DRB3 (major histocompatibility complex, class II, DR beta 3)
- HSPD1 (heat shock protein family D (Hsp60) member 1)
- IFNB1 (interferon beta 1)
- IL6 (interleukin 6)
- CXCL8 (C-X-C motif chemokine ligand 8)
- INS (insulin)
- IRF5 (interferon regulatory factor 5)
- LAMP1 (lysosome associated membrane protein 1)
- LAMC2 (laminin subunit gamma 2)
- LIG4 (DNA ligase 4)
- LPO (lactoperoxidase)
- LSAMP (limbic system associated membrane protein)
- MBP (myelin basic protein)
- MOG (myelin oligodendrocyte glycoprotein)
- MRC1 (mannose receptor C-type 1)
- MSH2 (mutS homolog 2)
- MTAP (methylthioadenosine phosphorylase)
- MT-CO2 (mitochondrially encoded cytochrome c oxidase II)
- MYLK (myosin light chain kinase)
- NRAS (NRAS proto-oncogene, GTPase)
- POLD1 (DNA polymerase delta 1, catalytic subunit)
- POLE (DNA polymerase epsilon, catalytic subunit)
- MAPK3 (mitogen-activated protein kinase 3)
- S100A8 (S100 calcium binding protein A8)
- CCL2 (C-C motif chemokine ligand 2)
- SHBG (sex hormone binding globulin)
- SLC11A1 (solute carrier family 11 member 1)
- TBCA (tubulin folding cofactor A)
- TLR1 (toll like receptor 1)
- TLR2 (toll like receptor 2)
- TNFSF13 (TNF superfamily member 13)
- SELENBP1 (selenium binding protein 1)
- CNPY2 (canopy FGF signaling regulator 2)
- CORO1A (coronin 1A)
- PIP5K1C (phosphatidylinositol-4-phosphate 5-kinase type 1 gamma)
- GREM1 (gremlin 1, DAN family BMP antagonist)
- ACAD8 (acyl-CoA dehydrogenase family member 8)
- LAMP3 (lysosome associated membrane protein 3)
- NTM (neurotrimin)
- TNFRSF12A (TNF receptor superfamily member 12A)
- CCHCR1 (coiled-coil alpha-helical rod protein 1)
- SLC30A10 (solute carrier family 30 member 10)
- PRDM10 (PR/SET domain 10)
- ERVK-6 (endogenous retrovirus group K member 6, envelope)
- NOD2 (nucleotide binding oligomerization domain containing 2)
- SLC30A8 (solute carrier family 30 member 8)
- MIR27A (microRNA 27a)
- PERCC1 (proline and glutamate rich with coiled coil 1)
- MTCO2P12 (MT-CO2 pseudogene 12)
- ERVK-32 (endogenous retrovirus group K member 32, envelope)
